# development of primary sexual characteristics

Organism: Danio rerio
Source: ZFIN single-gene phenotypes, by affected structure or process
Aspect: biological process

The process whose specific outcome is the progression of the primary sexual characteristics over time, from their formation to the mature structures. The primary sexual characteristics are the testes in males and the ovaries in females and they develop in response to sex hormone secretion.

Genes whose perturbation gives this phenotype (2):
- pex2 (peroxisomal biogenesis factor 2): (disrupted) pex2<gf1/gf1> (RW) ZDB-PUB-210522-2; (disrupted) pex2<gf2/gf2> (RW) ZDB-PUB-210522-2
- amh (anti-Mullerian hormone): (process quality) amh<ihb398/ihb398> (AB) ZDB-PUB-170913-7; (process quality) amh<ihb397/ihb397> (AB) ZDB-PUB-170913-7

Further genes annotated to more specific terms (37):
- bmp15 (bone morphogenetic protein 15)
- pgr (progesterone receptor)
- epg5 (ectopic P-granules 5 autophagy tethering factor)
- prmt5 (protein arginine methyltransferase 5)
- unm_t31532
- dnd1 (DND microRNA-mediated repression inhibitor 1)
- egfra (epidermal growth factor receptor a (erythroblastic leukemia viral (v-erb-b) oncogene homolog, avian))
- sox3 (SRY-box transcription factor 3)
- gh1 (growth hormone 1)
- unm_t31445
- unm_t30421
- fshb (follicle stimulating hormone subunit beta)
- foxp3a (forkhead box P3a)
- star (steroidogenic acute regulatory protein)
- cyp11c1 (cytochrome P450, family 11, subfamily C, polypeptide 1)
- ar (androgen receptor)
- unm_t31367
- unm_t31530
- unm_t31371
- parn (poly(A)-specific ribonuclease (deadenylation nuclease))
- figla (folliculogenesis specific bHLH transcription factor)
- gdf9 (growth differentiation factor 9)
- unm_t31368
- unm_t31531
- dmrt1 (doublesex and mab-3 related transcription factor 1)
- unm_t31448
- brca2 (BRCA2 DNA repair associated)
- unm_t31296
- fshr (follicle stimulating hormone receptor)
- pgrmc1 (progesterone receptor membrane component 1)
- unm_t31559
- unm_t31449
- bmpr2b (bone morphogenetic protein receptor type 2b)
- cyp11a1.2 (cytochrome P450 family 11 subfamily A member 1, tandem duplicate 2)
- unm_t31370
- cyp19a1a (cytochrome P450 family 19 subfamily A member 1a)
- meioc (meiosis specific with coiled-coil domain)

Identifier: GO:0045137
Parent terms: is a developmental process involved in reproduction; part of multicellular organism development; part of sex differentiation
Child terms with annotated genes: gonad development (38); development of primary female sexual characteristics (22); development of primary male sexual characteristics (8)
